# determination of ventral identity

Organism: Danio rerio
Source: FishEnrichr library Phenotype GeneRIF
Set type: genes linked to the term through PubMed papers that mention both

Genes (9):
- fgf24 (fibroblast growth factor 24)
- fgf3 (fibroblast growth factor 3)
- meis1b (Meis homeobox 1 b)
- notch1a (notch receptor 1a)
- shha (sonic hedgehog signaling molecule a)
- shhb (sonic hedgehog signaling molecule b)
- slc31a1 (solute carrier family 31 member 1)
- tbx16 (T-box transcription factor 16)
- wls (Wnt ligand secretion mediator)
